abnormality of upper limb epiphysis morphology
Homo sapiens, Harmonizome dataset HPO Gene-Disease Associations

Link: http://compbio.charite.de/hpoweb/showterm?id=HP:0003839
Set type: phenotype
Association: gene-phenotype associations by mapping disease genes to disease phenotypes
Measurement: association by data aggregation

Genes (27):
- MGP (matrix Gla protein)
- ERCC8 (ERCC excision repair 8, CSA ubiquitin ligase complex subunit)
- FLNA (filamin A)
- RAB23 (RAB23, member RAS oncogene family)
- ATR (ATR checkpoint kinase)
- NPR2 (natriuretic peptide receptor 2)
- ERCC6 (ERCC excision repair 6, chromatin remodeling factor)
- SRCAP (Snf2 related CREBBP activator protein)
- COL2A1 (collagen type II alpha 1 chain)
- DYM (dymeclin)
- PCNT (pericentrin)
- GDF5 (growth differentiation factor 5)
- RUNX2 (RUNX family transcription factor 2)
- GNPAT (glyceronephosphate O-acyltransferase)
- BMP2 (bone morphogenetic protein 2)
- PRKAR1A (protein kinase cAMP-dependent type I regulatory subunit alpha)
- IFT172 (intraflagellar transport 172)
- IHH (Indian hedgehog signaling molecule)
- SALL1 (spalt like transcription factor 1)
- BMPR1B (bone morphogenetic protein receptor type 1B)
- FGFR3 (fibroblast growth factor receptor 3)
- TRPS1 (transcriptional repressor GATA binding 1)
- RMRP (RNA component of mitochondrial RNA processing endoribonuclease)
- EVC (EvC ciliary complex subunit 1)
- EVC2 (EvC ciliary complex subunit 2)
- EIF2AK3 (eukaryotic translation initiation factor 2 alpha kinase 3)
- NKX3-2 (NK3 homeobox 2)
